Disease: Animal Helminthiasis
Species: Homo sapiens
Database: Rat Genome Database disease ontology annotations
Description: Infestation of animals with parasitic worms of the helminth class. The infestation may be experimental or veterinary.
Identifier: DOID:9006372
Synonyms: Animal Helminthiases
Parent terms: is a parasitic helminthiasis infectious disease; is a Parasitic Diseases, Animal
Child terms with annotated genes: toxocariasis (3)
Evidence codes: ISO sequence orthology

Genes annotated directly (1):
- CD40 (CD40 molecule): ISO PMID:20702728

Further genes annotated to more specific terms (3):
- CCL11 (C-C motif chemokine ligand 11)
- IL4 (interleukin 4)
- OLIG2 (oligodendrocyte transcription factor 2)
